Gene list: ZNF219 human tf ARCHS4 coexpression
Species: Homo sapiens
Database: Enrichr library ARCHS4 TFs Coexp
Set type: genes whose expression correlates most with the named gene across public RNA-seq samples
Resource: http://amp.pharm.mssm.edu/archs4

Genes (299):
ABL1, ADAMTS7, ADGRL1, AGAP3, AGRN, AIF1L, ANKS6, AP3D1, APH1A, ARFGAP1, ARHGEF17, ARHGEF40, ARVCF, ATN1, B4GALNT4, BCAR1, BOC, BOK, BSG, BTBD2, CACNA1H, CAMSAP3, CAPN15, CARHSP1, CARM1,
CASKIN2, CBARP, CBS, CBX2, CCHCR1, CD276, CD81, CDC34, CDC42BPB, CDH24, CDK16, CECR2, CELSR2, CENPB, CENPV, CEP131, CEP170B, CHD4, CHPF, CIB2, CIC, CLUH, CNOT12, CNTFR, COL18A1,
COL26A1, CORO1B, CPSF1, CPTP, CRB2, CSNK1E, CSNK1G2, CTB-50L17.10, CTD-2218G20.1, CTNNBIP1, CTXN1, DAB2IP, DAG1, DAZAP1, DBN1, DCAF15, DDR1, DDX54, DLGAP4, DPYSL4, DTX3, DVL1, DVL2, DYNLL2, ECI1,
EDF1, EEF2, EFNB1, EFS, EHMT2, EPHB4, EPN1, ERCC2, ERF, FAM171A2, FAM234A, FASN, FBN3, FBRSL1, FBXL19, FGFR1, FKBP10, FOXP4, FSCN1, FZD2, GAA, GIGYF1, GIPC1, GLIS2, GOLGA2P7,
GPC1, GPR153, GPT2, GRIK5, GSK3A, H1-10, HES3, HES4, HES5, HOMER3, HS6ST1, IGF2BP1, IGF2BP2, IGFBP2, ILF3, INF2, INTS1, IRX1, IRX2, ISYNA1, ITGA7, ITGB5, KDELR1, KHSRP, KIF26A,
LAMA5, LIN28A, LLGL1, LMNB2, LOC102724560, LRFN4, LRP3, LRP5, LSM14B, LSR, LTBP4, LZTS2, MAML1, MAP2K2, MARCKSL1, MARK4, MARVELD1, MAZ, MBD3, MDFI, MDK, MEGF8, METRN, MFGE8, MGAT4B,
MIDN, MLLT1, MMP15, MTA1, MYH10, N4BP3, NACC1, NCLN, NCOR2, NDST1, NECTIN1, NECTIN2, NELFB, NES, NFATC4, NFE2L1, NHSL3, NIPSNAP1, NLGN2, NME4, NOTCH3, NR2F6, NT5DC2, NUCKS1, NXN,
OBSL1, PABPN1, PACS2, PCDH1, PCGF2, PELP1, PHGDH, PIK3R2, PKDCC, PLCB3, PLCG1, PLEKHG5, PLXNA1, PLXNB1, PLXNB2, PNPLA2, PODXL, POLR1A, POLRMT, POU3F3, POU5F1, PPDPF, PPP1R12C, PPP1R16A, PPP1R26,
PPP1R37, PRPF19, PRR12, PRR36, PRRC2A, PRRC2B, PTBP1, PTDSS2, PTGES2, PTMS, PTOV1, PTPA, PTPRF, PTPRS, PTPRU, RAB11FIP3, RABL6, RCC2, RCOR2, RECQL4, REPIN1, RHOT2, RP11-166B14.1, RP11-409C19.2, RPL17,
RPL27, RPS15AP38, RPS9, SACK1H, SALL2, SBF1, SCAF1, SCAP, SCRIB, SELENON, SEMA3F, SENP3, SEPHS1, SFRP2, SH3GL1, SH3GLB2, SIX5, SKI, SLC25A1, SLC25A10, SLC2A4RG, SLC33A2, SMARCA4, SMARCB1, SMARCD1,
SMO, SMOC1, SNAPC4, SNRNP70, SNX33, SORBS3, SOX1, SOX2, SPINDOC, SREBF1, SREBF2, STK11, STK25, STRN4, SYNGAP1, TAOK2, TBC1D16, TCF3, TCF7L1, TEAD2, TEAD3, TKT, TMEM129, TMEM132A, TMEM184B,
TMEM250, TMEM259, TMEM94, TPRN, TRAF4, TRAF7, TRAPPC12, TRIM28, TRIP6, TSPAN18, TTYH3, UBA1, ULK1, VANGL2, VAT1, WIZ, ZBTB12, ZC3H7B, ZNF205, ZNF358, ZNF629, ZNF768, ZNF787, ZSCAN10
